Organism: Danio rerio
Source: Alliance of Genome Resources disease annotations
Evidence codes: IEA electronic annotation

Associated genes (2):
- kcnk3a (potassium two pore domain channel subfamily K member 3a): implicated via orthology, IEA based on KCNK3 (Hsa)
- kcnk3b (potassium two pore domain channel subfamily K member 3b): implicated via orthology, IEA based on KCNK3 (Hsa)

Disease: developmental delay with sleep apnea
An autosomal dominant intellectual developmental disorder characterized by hypotonia, global developmental delay, central and/or obstructive sleep apnea, and feeding difficulties that has material basis in heterozygous mutation in the KCNK3 gene on chromosome 2p23.
Identifier: DOID:0070717
Synonyms: DDSA
Parent terms: is a autosomal dominant intellectual developmental disorder
